Gene list: KMS11 HAEMATOPOIETIC AND LYMPHOID TISSUE
Species: Homo sapiens
Database: Enrichr library Cancer Cell Line Encyclopedia
Set type: genes highly expressed in a cancer cell line relative to other lines
Resource: https://portals.broadinstitute.org/ccle/home

Genes (162):
NKD2, OR10H3, IKZF3, LINC01618, UNC13C, SSTR2, GABRB2, ITM2C, LOC646762, THEMIS, LOC100506089, CRYBB1, IRF4, ABCD2, ANKRD23, WHRN, BFSP2, TSHR, MAN1C1, BRINP2, OR2C1, BHLHE23, MIAT, NAP1L2, LOC100498859,
RTN4RL2, GAS2L2, BHLHE22, PON1, LOC728175, SCNN1B, LOC100507470, IFNL1, LOC100505716, RUNX1T1, TERB1, KNCN, RASSF4, MNX1-AS1, EYA2, ST8SIA2, NAA60, AFF1, TEX14, PPP1R12A, PIM2, PRTN3, PI4KB, JSRP1, FKSG29,
GON4L, LGI2, ENPP6, LOC100128909, CXXC4, IGKC, ERICH3, GAS2, OR1J4, LOC728743, WNK3, RNF103, LOC402779, RNF122, CUL1, LOC643201, CNTN5, RASGEF1B, YY1AP1, ANKRD36BP2, LOC100507629, PDE3B, PSMA8, B4GALT3, PRKD3,
POLR3C, REG1CP, PCBP2, SLC9A9, TMOD4, FOXP2, UBE2QL1, COMMD3, MORC1, LOC100505947, DERL3, CD28, HTR5A, OLIG1, XK, GUCY1A1, MAF, ETV3, GYG1, LOC100652904, ORMDL3, PBXIP1, SCAMP3, OLFML2B, OR8G1,
AMPD1, CHRNA1, NDNF, SPMIP10, LIME1, C20orf173, DIPK2A, ETNPPL, LOC100129935, KRT77, CLIC2, LOC100506413, FAM24A, ASXL3, LHX8, LOC286177, TNFRSF17, ITGB7, HBD, LEFTY2, DRD5, SLC25A31, GPR32, LINC00687, GPRIN3,
ITM2A, TTLL2, GPR63, CABLES1, ENAM, HGF, OR5V1, TCHH, PSMD4, SYNDIG1, MAP3K12, OMD, FGFR3, ACOXL, ARID5A, PLD4, MATN4, LOC401463, ZNF407, FGF16, RGS6, STBD1, TCN2, EYA1, MYOM2,
WNT11, PRDM1, LOC285548, PLEKHH3, IFNA16, CR2, CFAP92, EDEM3, RGS1, JCHAIN, STARD6, CYP26A1
